neuron maturation
Rattus norvegicus, Gene Ontology annotations

A developmental process, independent of morphogenetic (shape) change, that is required for a neuron to attain its fully functional state.

Identifier: GO:0042551
Parent terms: is a cell maturation; part of neuron development
Child terms with annotated genes: neuron remodeling (18); neuronal ion channel clustering (17)
Aspect: biological process
Evidence codes: IEA electronic annotation; IEP expression pattern; ISO sequence orthology; ISS sequence or structural similarity

Genes annotated directly (6):
- Actl6b (actin-like 6B): involved in, ISS; ISO
- B4galt5 (beta-1,4-galactosyltransferase 5): involved in, IEA; ISO
- B4galt6 (beta-1,4-galactosyltransferase 6): involved in, ISS; IEA; ISO
- Kdm1a (lysine demethylase 1A): involved in, IEP PMID:20164337; ISO
- Nrxn1 (neurexin 1): involved in, ISO
- Smim45 (small integral membrane protein 45): involved in, IEA; ISO

Genes annotated directly: acts upstream of or within, ISO (12):
- Irx5 (iroquois homeobox 5)
- Cdkn1c (cyclin-dependent kinase inhibitor 1C)
- Ccdc39 (coiled-coil domain 39 molecular ruler complex subunit)
- Rb1 (RB transcriptional corepressor 1)
- Fev (FEV transcription factor, ETS family member)
- Lgi4 (leucine-rich repeat LGI family, member 4)
- Vsx1 (visual system homeobox 1)
- Nr4a2 (nuclear receptor subfamily 4, group A, member 2)
- Mecp2 (methyl CpG binding protein 2)
- Spg21 (SPG21 abhydrolase domain containing, maspardin)
- Ret (ret proto-oncogene)
- Fbxo41 (F-box protein 41)

Further genes annotated to more specific terms (35):
- C1qa (complement C1q A chain)
- C1ql1 (complement C1q like 1)
- Dlg2 (discs large MAGUK scaffold protein 2)
- Scarf1 (scavenger receptor class F, member 1)
- Pdgfb (platelet derived growth factor subunit B)
- Sptbn4 (spectrin, beta, non-erythrocytic 4)
- Gldn (gliomedin)
- Ntn4 (netrin 4)
- Epha8 (Eph receptor A8)
- Anks1a (ankyrin repeat and sterile alpha motif domain containing 1A)
- Ednra (endothelin receptor type A)
- Abl2 (ABL proto-oncogene 2, non-receptor tyrosine kinase)
- Cspg4 (chondroitin sulfate proteoglycan 4)
- Rnd1 (Rho family GTPase 1)
- Cntnap2 (contactin associated protein 2)
- C3 (complement C3)
- Kcnq2 (potassium voltage-gated channel subfamily Q member 2)
- Pmp22 (peripheral myelin protein 22)
- Ank3 (ankyrin 3)
- Kcnb1 (potassium voltage-gated channel subfamily B member 1)
- Nrcam (neuronal cell adhesion molecule)
- Lrrc7 (leucine rich repeat containing 7)
- App (amyloid beta precursor protein)
- Farp2 (FERM, ARH/RhoGEF and pleckstrin domain protein 2)
- Nfasc (neurofascin)
- Cntn2 (contactin 2)
- Nlgn1 (neuroligin 1)
- Kcnip2 (potassium voltage-gated channel interacting protein 2)
- Myoc (myocilin)
- Gnaq (G protein subunit alpha q)
- Dlg4 (discs large MAGUK scaffold protein 4)
- Akap5 (A-kinase anchoring protein 5)
- Adgrb3 (adhesion G protein-coupled receptor B3)
- Kcnq3 (potassium voltage-gated channel subfamily Q member 3)
- Sclt1 (sodium channel and clathrin linker 1)
